neurodevelopmental disorder with short stature, prominent forehead, and feeding difficulties
Rattus norvegicus, Alliance of Genome Resources disease annotations

An diphthamide deficiency syndrome characterized by distinct craniofacial features, multisystem dysfunction, profound neurodevelopmental delays, and neonatal death that has material basis in homozygous or compound heterozygous mutation in the DPH5 gene on chromosome 1p21.2.

Identifier: DOID:0070479
Synonyms: DPH5-RELATED DIPHTHAMIDE-DEFICIENCY SYNDROME; NEDSFF
Parent terms: is a diphthamide deficiency syndrome; is a Neurodevelopmental Disorders
Evidence codes: IEA electronic annotation

Associated genes (1):
- Dph5 (diphthamide biosynthesis 5): implicated via orthology, IEA based on DPH5 (Hsa)
